# HIRA histone chaperone complex subunits

Organism: Homo sapiens
Source: HGNC gene groups

References: PMID:30082790.

Members (3):
- UBN1 (ubinuclein 1)
- CABIN1 (calcineurin binding protein 1)
- HIRA (histone cell cycle regulator)

Identifier: HGNC group 1997
